# cleavage furrow ingression

Organism: Canis lupus familiaris
Source: Gene Ontology annotations
Aspect: biological process
Evidence codes: IEA electronic annotation

Advancement of the cleavage furrow from the outside of the cell inward towards the center of the cell. The cleavage furrow acts as a 'purse string' which draws tight to separate daughter cells during cytokinesis and partition the cytoplasm between the two daughter cells. The furrow ingresses until a cytoplasmic bridge is formed.

Genes annotated directly (1):
- ALKBH4 (alkB homolog 4, lysine demethylase): involved in, IEA

Identifier: GO:0036090
Synonyms: cleavage furrow contraction
Parent terms: is a cytokinetic process; is a plasma membrane invagination; part of cytoskeleton-dependent cytokinesis
